Organism: Xenopus laevis
Source: Gene Ontology annotations
Aspect: molecular function
Evidence codes: IEA electronic annotation

Genes annotated directly (2):
- tsen34.L (tRNA splicing endonuclease subunit 34 L homeolog): enables, IEA
- tsen2.L (tRNA splicing endonuclease subunit 2 L homeolog): enables, IEA

GO term: tRNA-intron lyase activity
Catalysis of the reaction: pretRNA = a 3'-half-tRNA molecule with a 5'-OH end + a 5'-half-tRNA molecule with a 2',3'-cyclic phosphate end + an intron with a 2',3'-cyclic phosphate and a 5'-hydroxyl terminus.
Identifier: GO:0000213
Synonyms: tRNA-intron endonuclease activity; tRNA-intron endoribonuclease activity
Parent terms: is a RNA endonuclease activity; is a tRNA-specific ribonuclease activity; is a phosphorus-oxygen lyase activity
